Compound: cmpd 4a
Species: Homo sapiens
Database: Probes & Drugs

Targets (6):
- CDK5R1 (cyclin dependent kinase 5 regulatory subunit 1): cellular pActivity 4.76
- CCNB2 (cyclin B2): cellular pActivity 5.38
- CDK5 (cyclin dependent kinase 5): cellular pActivity 4.76
- CDK1 (cyclin dependent kinase 1): biochemical pActivity 5.38
- CCNB3 (cyclin B3): cellular pActivity 5.38
- CCNB1 (cyclin B1): biochemical pActivity 5.38
